Organism: Homo sapiens
Source: Enrichr library DisGeNET
Set type: genes associated with a disease
Resource: https://www.disgenet.org

Genes (18):
MMP13, MMP14, SERPINH1, MATN1, TIMP1, S100A9, S100A8, HLA-DRB1, FN1, FLII, ABCC11, HSP90AA1, TGFB1, IL1RN, TIMP3, COL7A1, ABCC8, IL6

Gene list: Epidermolysis Bullosa Acquisita
